# purine-nucleoside phosphorylase activity

Organism: Candida tropicalis MYA-3404
Source: Gene Ontology annotations
Aspect: molecular function
Evidence codes: IEA electronic annotation

Catalysis of the reaction: purine nucleoside + phosphate = purine + alpha-D-ribose 1-phosphate.

Genes annotated directly (1):
- PNP1 (purine-nucleoside phosphorylase): enables, IEA

Further genes annotated to more specific terms (1):
- MEU1 (S-methyl-5-thioadenosine phosphorylase)

Identifier: GO:0004731
Parent terms: is a pentosyltransferase activity
Child terms with annotated genes: S-methyl-5-thioadenosine phosphorylase activity (1)
